Organism: Homo sapiens
Source: Harmonizome dataset GO Biological Process Annotations 2023
Set type: biological process
Association: gene-biological process associations from curated gene annotations
Measurement: association by literature curation

Genes (10):
TERF2 TERF1 SLX4 RTEL1 RECQL4 WRN SLX1A BLM POT1 XRCC3

Set: telomeric loop disassembly
Link: http://amigo.geneontology.org/amigo/term/GO_0090657
